Organism: Mus musculus
Source: miEAA, miRPathDB GO Biological process mature

microRNAs (6):
mmu-miR-378a-3p mmu-miR-148b-3p mmu-miR-1960 mmu-miR-152-3p mmu-miR-148a-3p mmu-miR-509-5p

microRNA set: antigen processing and presentation of exogenous antigen
